Organism: Gallus gallus
Source: Gene Ontology annotations
Aspect: biological process
Evidence codes: IBA biological aspect of ancestor; IEA electronic annotation; ISS sequence or structural similarity

Genes annotated directly (7):
- MAP6 (microtubule associated protein 6): involved in, IBA
- EPHA3 (EPH receptor A3): involved in, IEA; ISS
- BICD1 (BICD cargo adaptor 1): involved in, IBA; IEA
- CDK2AP2 (cyclin dependent kinase 2 associated protein 2): involved in, IBA
- BICD2 (BICD cargo adaptor 2): involved in, IBA; IEA
- TRAF3IP1 (ubiquitin specific peptidase 40): involved in, IBA; IEA
- EFNA5 (ephrin A5): involved in, IEA; ISS

Genes annotated directly: involved in, IEA (7):
CEP70, CYLD, DIXDC1, FAM107A, PAFAH1B1, PRKAA2, TRIM36

Further genes annotated to more specific terms (81):
CLIP1, GNAI1, VPS4B, RAE1, STMN3, SKA1, SENP6, CLASP2, CHMP3, DCTN1, CDH5, TAOK1, CHMP2B, GIT1, NME7, SKA3, LOC100859468, PRUNE1, FES, MAP1S, RCC1, CHMP1B, BMERB1, CIB1, MAPRE3,
PAK1, CDK5RAP2, CLTC, EML3, CKAP2, CHMP4C, CHMP5, CLASP1, NUMA1, CEP97, TTBK2, MAPK15, FAM179B, CHMP7, PLK1, RPGR, DRG1, INPP5J, TACC3, CAMSAP2, STMN2, NAT9, CAMSAP1, SPAST, MAPRE1,
GAS2L2, TUBB2B, LOC121108481, DYNC1H1, KIF21A, STMN1, STMN4, NAV3, ABL1, SLAIN2, SLAIN1, APC2, CHMP2A, HDGFRP3, TPX2, TPR, CCSAP, FGF13, GBA2, MAP1A, LOC107051263, ARHGEF2, BORA, ATXN7, APC,
MAP1B, AKAP9, MAPRE2, NUP62CL, TBCD, HNRNPU

GO term: regulation of microtubule cytoskeleton organization
Any process that modulates the frequency, rate or extent of the formation, arrangement of constituent parts, or disassembly of cytoskeletal structures comprising microtubules and their associated proteins.
Identifier: GO:0070507
Synonyms: regulation of microtubule cytoskeleton organisation; regulation of microtubule dynamics
Parent terms: is a regulation of microtubule-based process; is a regulation of cytoskeleton organization
Regulates: regulates microtubule cytoskeleton organization
Child terms with annotated genes: regulation of microtubule polymerization or depolymerization (53); regulation of spindle organization (31)
